# response to temperature stimulus

Organism: Drosophila melanogaster
Source: Gene Ontology annotations
Aspect: biological process
Evidence codes: IDA direct assay; IEA electronic annotation; IMP mutant phenotype; TAS traceable author statement

Any process that results in a change in state or activity of a cell or an organism (in terms of movement, secretion, enzyme production, gene expression, etc.) as a result of a temperature stimulus.

Genes annotated directly (7):
- Oga (O-GlcNAcase): involved in, IMP PMID:24706800
- per (period): involved in, TAS PMID:12626480
- Clk (Clock): involved in, IMP PMID:25121504; IDA PMID:27489346
- sxc (super sex combs): involved in, IMP PMID:24706800
- TrpA1 (Transient receptor potential cation channel A1): involved in, IEA
- Dh31 (Diuretic hormone 31): involved in, IMP PMID:29440246
- Atpalpha (Na pump alpha subunit): involved in, IMP PMID:12598616; IMP PMID:9680312

Further genes annotated to more specific terms (142):
14-3-3zeta, Adar, amn, Atf-2, brv1, brv2, brv3, bsk, Ca-alpha1D, Cdk9, Cds, CG10912, CG13133, CG13510, CG14207, CG14618, CG1946, CG34297, CG43851, CG4461, CG5446, CG5504, CG7409, CG8778, CIA30,
CrebB, Csas, CycT, Cyp6a17, Ddc, Dgat2, DnaJ-1, DnaJ-60, DnaJ-H, dnc, Dop1R1, Droj2, Eaf, EloA, eys, Fst, Galphaq, Gp93, Gr28b, GstE1, hang, Hdc, hep, HisCl1, Hpr1,
Hrb87F, Hsf, Hsp22, Hsp23, Hsp26, Hsp27, Hsp60A, Hsp67Ba, Hsp67Bc, Hsp70Aa, Hsp70Ab, Hsp70Ba, Hsp70Bb, Hsp70Bbb, Hsp70Bc, Hsp83, iav, Ir25a, l(2)efl, laza, loco, LUBEL, MED16, Mekk1, Mgtor,
mir-980, Mnn1, Mt2, mth, mud, Ncc69, nej, Nf1, ninaE, nocte, norpA, Nup160, Nup50, Nup98-96, ort, osk, p38a, p38b, pain, Parg, Parp1, Pgam5, Piezo, Pka-C1, ple,
Polr2C, ppk, ppk26, Prx4, Ptpmeg, pyx, rdgA, rdgC, Rh5, Rh6, Ric, rut, santa-maria, Sec13, slpr, smp-30, spoon, stj, Su(Tpl), subdued, Syn, tho2, thoc5, thoc6, thoc7,
tilB, tipE, TotA, TotB, TotC, TotE, TotF, TotM, TotX, TotZ, Trap1, Trl, Ucp4A, Ucp4B, Ucp4C, unc-45, wwk

Identifier: GO:0009266
Synonyms: response to thermal stimulus
Parent terms: is a response to abiotic stimulus
Child terms with annotated genes: response to heat (90); response to cold (18); temperature compensation of the circadian clock (5); detection of temperature stimulus (12); thermosensory behavior (17); thermotaxis (18)
